MBD6 (Homo sapiens): relations recorded in MSigDB transcription factor motif sets

MBD6 has its expression controlled by ATF1; CRX; ESRRA; FOXA1; FOXJ2; FOXM1; HSF2; IRF1; MAF; MAZ; MEIS1; MYB; MYOD1; MYOG; PITX2; SP1; SPZ1; SREBF1; STAT3; TAL1; TCF3; TCF4; TEAD1; TP53; ZEB1.